Transcription factor: PRDM8 (PR/SET domain 8)
Species: Homo sapiens
Database: ChEA3 tissue library, breast
Content: genes co-expressed with the factor in samples of this tissue

Co-expressed genes (300):
COLGALT2, ZNF215, HM13, VENTXP2, RPS27P5, AC130709.1, AC006355.3, KRTAP22-1, RP11-810F22.1, RP11-1437A8.7, RP11-23E10.7, CACNB1, LL0XNC01-37G1.2, RP11-728L1.1, RP11-266E8.2, REXO1L9P, OR4G11P, ARF1P1, MC3R, RP11-16P20.2, NOC2LP2, GU182343.1, GAPDHP53, LRIT2, FAM166AP1,
SNX19P2, CTB-164L20.1, MPTX1, RP5-933K21.2, USP17L3, TUBB4BP5, RP11-292K15.2, KRT8P46, RP11-453N3.1, KRT19P3, FAM47C, AL672296.1, HOXB2, OR5BC1P, RP11-383G10.1, TRIM51CP, OR52Y1P, CYP1D1P, RP11-702L6.1, PGAM1P12, RP11-562I5.1, CYMP, IGHVIV-44-1, KNCN, IQCF2,
TOMM22P6, CH507-254M2.4, RP11-589C21.1, RP11-598O12.1, CHEK2P4, RP11-476I15.5, PGAM4P1, RP1-278E11.3, RP4-809F18.1, TMEM105, CCM2, RP11-882I15.1, LIN28AP1, RP11-583F24.6, RPL23AP73, DNAJB8, DPRXP7, RP11-93B21.1, RP11-169E6.3, RP11-312A15.1, NAIF1, RP11-349A22.2, OPN1LW, AC023347.2, TRIM68,
RP11-15J23.1, RFC5P1, CDCA4P2, RP11-959F10.4, MTCO2P7, DPPA5, RP11-17M15.2, SLC25A6P6, WDR82P1, RP11-551G24.3, COQ5, PRAMEF28P, RP5-884C9.3, RP4-764D2.1, OR5AN2P, MTATP6P27, ZNF734P, OR4F14P, IL18RAP, CABYRP1, RP11-506B6.5, TRIM64C, ATP5MC1P7, RP11-509P12.1, ODF1,
CTD-2356P16.6, ASH2LP1, RIPPLY1, OR2U1P, CACNG3, RPS19P6, RP11-342M3.2, CSNK1A1P1, RP11-467J12.3, RP11-299H22.3, DHX9P1, MTCO1P7, SALL1P1, RPS26P30, RPL7AP25, RPSAP11, FAM163B, MTCYBP17, OR1R1, TMCC2, PKMP5, TSPAN32, EIF3KP2, RP11-322E11.1, SLC9A3P3,
LDHAL6B, CTD-2535P7.2, RP11-177C12.4, RPL17P3, XTBD1, OR4F16, OR4F29, RP5-1068B5.1, AC080125.1, CTD-2195M15.1, RP11-68E19.1, OR4K8P, NACAP5, OR4D8P, RP11-77I22.4, PGAM1P1, DUTP7, TFDP3, PTGER4P2, RP5-926E3.1, RPL36AP29, RP11-321E2.11, RP11-40F6.1, RP11-463H24.1, BEAN1,
RP11-45J1.1, OR8J2, LL22NC03-23C6.12, AC073551.1, RP11-696F10.1, AC097374.2, RP11-119J18.1, RP4-738P11.4, OR11G2, OR13H1, OR7D4, AF013593.1, RP4-800O15.3, CIAPIN1P, ALG1L8P, KRTAP6-3, RP3-412A9.15, IGHV7-56, ILF2P2, OCA2, RP11-392L5.2, RP11-632K20.6, UBTFL5, RBPMSLP, RP11-294C11.10,
OR1D3P, FAM86C2P, KIF1C, IGKV1-37, REXO1L12P, RP1-161N10.1, IGSF22, RP11-77B22.1, LILRA3, CNDP2, PRG2, CTC-394G3.2, CES5A, CDK15, CEP89, FAM181B, FMO10P, RP11-723O4.3, RPL13P4, OR9K2, AKIP1, ACR, RP11-466F5.9, KRT43P, OR2V2,
MRPL15P1, CAP2P1, RP11-261C10.8, WTAPP1, SHPK, RP11-579D7.8, OR2M4, RP11-402G3.6, RP11-39C10.1, DNAH2, CTA-714B7.4, DDO, CABYR, ARHGAP44, RHEBL1, ZNF461, MRGPRD, KB-1572G7.4, ACTN4P2, MTATP6P9, AC130464.1, RP4-614C10.4, SCN11A, AC132008.1, AC006499.1,
KIF18BP1, IGKV1D-37, KRT8P9, CH17-39B16.2, IQCF4P, OR52K1, CDK2AP2P3, RP5-1189B24.1, DEFB115, PIEZO1P2, RP13-539F13.2, CIMAP1A, RPL7P44, RP11-274J2.1, OR9Q1, MESTP3, OR4A46P, HTR7P1, RPL5P25, RPL17P1, MRPS21P9, CTAGE7P, CTD-2557P19.4, GBP7, RP11-441M10.1,
HMGB3P20, ZNF114, PRR9, VSTM2B, RP11-96L14.8, MTCYBP20, ZCCHC9, FABP5P14, ZFP28, RAET1K, RPSAP24, OR2BH1P, GSTA8P, RP11-159H10.1, BCRP5, SMIM9, BTBD19, IL9RP4, OR6K2, AVPR2, USP17L20, RP11-331H2.3, RP11-113D19.9, AC018696.1, XKR3,
SLC13A5, KRT8P49, RPS10P16, ZFP2, OR4K3, IQSEC3, ASTL, RP11-364B6.2, AC010677.5, EGR4, CLCP1, CDK9, MTCO2P9, PRSS55, AC016907.2, RP11-530I17.2, DNM1P30, C19orf67, OR4K2, MTCO1P56, LHFPL3, CYCSP29, FAM170A, AC073869.2, RP11-690D19.1
